Organism: Homo sapiens
Source: miEAA, miRTarBase mature

microRNAs (18):
- hsa-miR-1224-3p
- hsa-miR-1245a
- hsa-miR-1260a
- hsa-miR-1260b
- hsa-miR-26b-5p
- hsa-miR-378g
- hsa-miR-4292
- hsa-miR-4437
- hsa-miR-4674
- hsa-miR-532-3p
- hsa-miR-6513-3p
- hsa-miR-6749-3p
- hsa-miR-6778-3p
- hsa-miR-6791-5p
- hsa-miR-6819-3p
- hsa-miR-6877-3p
- hsa-miR-8079
- hsa-miR-939-3p

microRNA set: MGST3
